Gene list: SPRED1
Species: Homo sapiens
Database: Harmonizome dataset Pathway Commons Protein-Protein Interactions
Description: sprouty-related, EVH1 domain containing 1. The protein encoded by this gene is a member of the Sprouty family of proteins and is phosphorylated by tyrosine kinase in response to several growth factors. The encoded protein can act as a homodimer or as a heterodimer with SPRED2 to regulate activation of the MAP kinase cascade. Defects in this gene are a cause of neurofibromatosis type 1-like syndrome (NFLS). [provided by RefSeq, Jul 2008] (NCBI Entrez Gene Database, 161742)
Link: http://www.ncbi.nlm.nih.gov/gene/161742
Set type: interacting protein
Association: protein-protein associations from low-throughput or high-throughput protein-protein interaction data
Measurement: association by data aggregation

Genes (16):
CDKN1A, DNAJB11, ELAVL1, KIT, NAGK, OSGEP, PPP1CA, PPP1R7, RCC1, SIRAL1, SUV39H1, TESK1, TSC22D1, TTC19, UBC, ZDHHC17
